Organism: Homo sapiens
Source: Enrichr library Rare Diseases GeneRIF Gene Lists
Set type: genes associated with a disease
Resource: https://www.ncbi.nlm.nih.gov/gene/about-generif

Genes (50):
- AFP (alpha fetoprotein)
- AMHR2 (anti-Mullerian hormone receptor type 2)
- LHB (luteinizing hormone subunit beta)
- MAMLD1 (mastermind like domain containing 1)
- SPATA12 (spermatogenesis associated 12)
- PROM1 (prominin 1)
- PIWIL1 (piwi like RNA-mediated gene silencing 1)
- WT1 (WT1 transcription factor)
- PRKAR1A (protein kinase cAMP-dependent type I regulatory subunit alpha)
- PAX2 (paired box 2)
- PRMT5 (protein arginine methyltransferase 5)
- CYP19A1 (cytochrome P450 family 19 subfamily A member 1)
- MEN1 (menin 1)
- PTGDS (prostaglandin D2 synthase)
- KLK10 (kallikrein related peptidase 10)
- POU2AF1 (POU class 2 homeobox associating factor 1)
- SOX9 (SRY-box transcription factor 9)
- PROK1 (prokineticin 1)
- CTNNB1 (catenin beta 1)
- WDR77 (WD repeat domain 77)
- INSL3 (insulin like 3)
- HES3 (hes family bHLH transcription factor 3)
- HENMT1 (HEN methyltransferase 1)
- SFN (stratifin)
- TP53 (tumor protein p53)
- NR5A1 (nuclear receptor subfamily 5 group A member 1)
- SRY (sex determining region Y)
- LHCGR (luteinizing hormone/choriogonadotropin receptor)
- CDH2 (cadherin 2)
- MCFD2 (multiple coagulation factor deficiency 2, ER cargo receptor complex subunit)
- GHSR (growth hormone secretagogue receptor)
- GHRL (ghrelin and obestatin prepropeptide)
- STAR (steroidogenic acute regulatory protein)
- AZIN2 (antizyme inhibitor 2)
- PGR (progesterone receptor)
- CDH3 (cadherin 3)
- DICER1 (dicer 1, ribonuclease III)
- FGF9 (fibroblast growth factor 9)
- PAX8 (paired box 8)
- FH (fumarate hydratase)
- MME (membrane metalloendopeptidase)
- GATA4 (GATA binding protein 4)
- NR1H4 (nuclear receptor subfamily 1 group H member 4)
- TRIP13 (thyroid hormone receptor interactor 13)
- GPER1 (G protein-coupled estrogen receptor 1)
- PDE11A (phosphodiesterase 11A)
- FOXL2 (forkhead box L2)
- ZFPM2 (zinc finger protein, FOG family member 2)
- ESR1 (estrogen receptor 1)
- SALL4 (spalt like transcription factor 4)

Gene set: Sertoli-leydig cell tumors
